rno-miR-3084b-3p
Rattus norvegicus, miRDB v6.0

Method: targets predicted by MirTarget, scored from 50 to 100; a score above 80 is most likely real

Predicted targets, score 80 to 90 (23):
Arih2, Crispld1, Csdc2, Cstf2, Dnajc14, Ezh2, Fnbp4, Galnt18, Larp4b, Pank3, Pfas, Ppp1r14c, Ppp2cb, Slc19a2, Sulf1, Syne3, Syvn1, Tceal8, Tram1, Ttc19, Ube2k, Zbtb43, Zfp148

Predicted targets, score 90 to 100 (12):
- Man1a2 (mannosidase, alpha, class 1A, member 2)
- Gbe1 (1,4-alpha-glucan branching enzyme 1)
- Tdrd1 (tudor domain containing 1)
- Marchf7 (membrane associated ring-CH-type finger 7)
- Ralbp1 (ralA binding protein 1)
- Tspy1 (testis specific protein, Y-linked 1)
- Foxd1 (forkhead box D1)
- Arhgap12 (Rho GTPase activating protein 12)
- Kcna1 (potassium voltage-gated channel subfamily A member 1)
- Chmp4c (charged multivesicular body protein 4C)
- Med14 (mediator complex subunit 14)
- Clasp2 (cytoplasmic linker associated protein 2)

Transcript models since retired from RefSeq, score 80 or more (1):
- NM_001108304
